Kinase: ABL1 (ABL proto-oncogene 1, non-receptor tyrosine kinase)
Species: Homo sapiens
Database: KEA3, HIPPIE library
Content: binding partners from HIPPIE

Interacting proteins (368):
RAD52, HSPD1, CEP43, JAK1, JUN, STK4, WASL, ATR, NCKAP5, CTNND2, NTRK1, SORBS2, FYN, PRDX1, PFDN4, ANKRA2, SHB, BMP8B, NOTCH3, UBASH3B, PDIA2, NTRK3, PPIAP11, CAT, ARHGEF7,
F2RL2, CELSR3, MAVS, SHC1, AP2B1, HNRNPR, SORBS3, VAV1, NCK1, LRRK1, SRPK2, CBL, DLGAP2, EPHA5, MUC1, BRCA2, USP7, STAT5A, CBLB, EPB41L3, ERBB2, RPS21, DOK2, BIN1, PTPN6,
ACTA1, NTRK2, XPO1, MSH4, VPS13A, MKI67, EP300, SNX3, PDSS2, ABL1, TMPO, NEDD9, NCSTN, HSPA8, TUB, TERF1, P2RX7, FAM110A, KIT, SPTA1, TOP1, PDE4D, PRKCZ, MED14, GSTZ1,
MSH5, PARK7, TRIM25, ASAP1, NBEA, RAPGEF1, OSBPL5, LIG3, AKAP6, ABI2, TMEM74B, SHD, DDB1, EPHA3, KIFC2, PDGFRB, NCKIPSD, DRG1, DOK3, VPREB1, PRICKLE3, NELFB, RIN1, HIPK2, CDKL5,
PSMA4, ENAH, JAK2, HSP90AA1, POLD1, SNX17, DOK1, HCN4, DENND2B, CAST, CD19, APBB1, PTPN1, SLC22A3, BCL2L1, SPRR2A, GPX1, PAG1, LRBA, SYNJ2, RB1, CYP4F2, SUB1, TULP4, SNX12,
GRIN2D, ERBB3, ZAP70, GTF3A, TERT, MDM4, SP1, YAP1, EPHB6, DAPK1, EFS, RGS20, HCK, RPLP1, GRB2, CNTFR, YWHAG, CCND2, CDKN1A, CCKBR, CDC27, RYBP, SOS1, RAD51, KMT2B,
CASP9, CKAP5, ASB16, NPVF, SH3BP1, PTGES3, SORBS1, TLN2, LARS1, FLNC, DOCK3, SEMA7A, BRCA1, SRC, SELENON, BRPF3, FLNA, TUSC2, GNS, FLT3, MAPT, EIF2A, PIK3R2, SF3B4, PPP3CA,
EMD, HEXA, TSKS, TP73, GPR45, NAA25, CREB1, MED25, PTPN12, SOCS3, EFNA5, WRNIP1, DNASE1L2, WNK2, INPPL1, SYNC, BCAR1, SH3BP2, NUMB, GTF2F1, PKM, CTNNB1, EPHA1, FBXO7, DUSP15,
PAK2, AP2M1, EPHA8, APOL5, PLCG1, DNM1, NEDD4, TRAF6, RPP38, WASF1, CBLC, DAAM1, CNTNAP1, CDKN1B, PIK3R1, MDM2, DLGAP4, WASF2, TP53, LRRK2, UHMK1, YWHAZ, ARHGAP17, PTPN4, ZDHHC16,
GTF2IRD1, SF1, EEF1G, PKD1, GRAP2, YWHAQ, DNM2, SHE, YWHAB, SCARF2, PRX, LRRC59, RIN3, FYB1, RTN4, PSMA7, AP2A1, CUL7, GRIP2, RTL8C, AIRE, ADAM15, ITGB2, ATM, SFN,
GAD1, EWSR1, EPS15, SLC9A2, AR, CABLES2, NFS1, STAT5B, YES1, HNRNPM, YWHAH, PTBP3, NKX2-1, PTPN18, SH3KBP1, MTOR, NFASC, MICAL1, DDX5, ACAP1, PCDHA7, PAK4, SNX8, BAZ2A, PSMD4,
DKKL1, RAN, DDX41, CD2AP, GSX2, ILF3, GRB10, DLX4, G3BP2, LTBP2, OGN, EPHA7, PLS1, PAX3, DDB2, CRK, DNM3, ROBO1, EGFR, ABI1, FOXF2, STUB1, PRKCD, CSMD2, DVL2,
FUS, EPHB2, BMP2K, SNCA, BAG1, TOPBP1, EPHB3, RAD9A, CDON, HUWE1, GAB3, CRKL, CAV1, PCNA, POLR2A, ABL2, LATS2, AHSG, XRCC6, EVL, CABLES1, HSPE1, BTK, HCN2, PLEKHA4,
PXN, PRKDC, NCOA3, NFKBIA, MEPE, RASA1, C6, NEDD4L, BCR, PPM1B, TGOLN2, FOS, PRKD1, CKAP4, DLGAP3, RIMS1, STON2, ERBB4, DLGAP1, SLC24A1, C3, ABR, HSP90AB1, PARP1, SUV39H2,
MBP, NXPH3, SPAG9, HSPA4, APP, RFX1, ARHGEF11, CDK1, ORC1, SOS2, REPS1, LRP2, NEK8, RPL37, CHRD, CDK5, SOCS1, CENPA
